Organism: Homo sapiens
Source: Harmonizome dataset Klijn et al., Nat. Biotechnol., 2015 Cell Line Gene Expression Profiles
Set type: cell line
Association: gene-cell line associations by differential expression of gene across cell lines
Measurement: gene expression by RNA-seq

High expression (425):
CHD1, TIPARP, WDR97, DCP1A, IFRD2, NME1-NME2, BAG3, DDX60, KCTD5, SBNO2, AFAP1-AS1, TRIM8, NAA25, VPS9D1-AS1, NME2, ZC3HAV1, PLAU, DDX54, FAM86JP, MON1A, TSC22D2, NOTCH2, PLEKHN1, DNAH2, MIX23,
TIPARP-AS1, NTHL1, REXO1, ADAM8, C10orf55, BRIP1, EIF4G1, B3GNT5, ATP5F1D, CFAP73, LPCAT1, NME1, LTBR, LSMEM2, XRCC2, B4GALNT3, CRYBG1, HMGA1, C3orf52, TUBA1C, RNF126, STK11, OASL, IL27RA, ARF3,
TNFRSF10A, NOM1, VPS9D1, PERM1, MED13, NICOL1, ADAM15, TNFRSF18, KLHL18, CAB39, EIF4H, LOC100506411, SPATS2L, MMD, NOP2, PPP1R14B, MLX, TONSL, RFT1, PHLDA2, RPS15, C12orf43, MRPL15, COXFA4L3, FAM174C,
NPEPPS, NOL6, TMEM59L, LRRC59, DHX58, ISG20L2, GEMIN5, ELK3, SMAGP, METTL2A, TMC5, RPS6KB1, PHB1, GINS4, NOPCHAP1, CSNK1G2, FAM3C, HDGF, DCBLD2, FBRSL1, CDCA3, VEGFA, SMPD4, RBM19, PCGF1,
PTRH2, NRIP1, SRSF9, TBL3, PYCR3, SLC60A1, NAA50, TMEM120B, ERRFI1, TLK2, DCTD, TSR3, GPAT4, QTRT2, ACP6, TXNDC17, AMIGO2, CHST15, LOC729737, KCNQ4, EMG1, TNFRSF1A, TGS1, OGFRP1, BRCA1,
TM4SF19, RPUSD1, APH1A, SEMA7A, PRKAR1B, TM4SF19-DYNLT2B, MLXIP, LIMK1, OAT, KLF16, LYN, EXOSC2, CAPN2, RIGI, DVL1, DHRS4L2, ATP2A2, IKBKB, PRCC, ZNF718, VDAC3, ANKRD40, MRPL27, NFKB1, PDE4A,
POLR2H, BTBD2, OAZ3, RHOF, RUNDC1, CD274, HERC6, SEMA4B, ASPH, ZNF598, GFUS, ARHGEF26, DDX23, NOP14-AS1, PI4KB, RARG, MAP3K9, MTX1, GAPDH, RPL27, KAT6A, TATDN2, GRPEL1, INTS2, MRPL9,
MAP4K4, GPX3, GPATCH4, HSPA8, CFAP251, ATP2C2, UMPS, SNORD74, CLTC, TELO2, PGAM5, PUS1, SPOP, ZBTB11, TSC2, LSM6, RRP9, SDC4, GALNT12, CAPN15, MST1R, RAB35, SLC39A1, DHX30, RITA1,
CMTM8, KAT2A, MYH16, EFHD2, ARPC5L, TFAP4, MRPL3, NOC4L, UBAP2L, GALNT6, PLXNA1, TMEM250, XYLT2, STAT6, TRIM47, GFM1, XKR8, POP7, ZBTB11-AS1, PTGES2, LTB, EEF1D, CBARP, PMAIP1, FNTA,
SPAG9, ILF2, NOLC1, POMK, FPGS, IFIT3, AP3M2, KCNJ5-AS1, STYK1, PNP, SNAPC4, CTNNB1, CLCN2, SNORD14D, CHCHD7, TNIP2, OTUB2, SHB, TSPAN17, LYAR, POLB, NAB2, PSMC3IP, SNORA7A, UTP18,
LAMC2, TUSC2, QRICH1, MBNL1, SMG8, NOP16, DDX51, ITPRIPL2, BCL10, THAP1, TPM3, KIF18B, SLC25A37, DNAJA1, PPP1R16A, CAMKK2, YARS2, CRTC2, SPATA20, FLAD1, RNF34, TPI1, JPT1, SH3RF1, LOC100132287,
MAPKAPK5, MIER2, IRS1, BOP1, TMEM121, NFKBIA, SMURF1, EFTUD2, TTLL4, NOP14, HMGN2P46, SNORD14C, USP15, CCDC43, ZNF282, DGKQ, DTX3L, FAT2, NECAP1, ZNF511, LRRC34, EPN3, EME1, LY6K, UBE2Z,
SNX27, RNF145, LOC646626, XPO6, TUBB4B, BMAL2, FER1L4, GPAT2, BECN1, PGP, ERO1A, DHX37, ASPNAT, TRAF1, SNORD14E, NGEF, THAP4, SLC35B1, BLOC1S4, SLC43A3, LETM1, TACC3, LDHB, TMEM259, PRR11,
RGS3, ACLY, KLHL5, POLQ, SLMAP, TRAF3, ARAP2, ACOX2, DNAJC7, UBAP2, CCM2, SLC27A4, TCOF1, SYT12, RAB5C, LMLN, NUDT16, IRAK2, ADAT3, THUMPD3, WDR43, JTB, PSME3, RRP7BP, SNRPF,
KRT7, CLDN12, ADAR, TUBGCP2, METAP2, NAT10, MRPS2, PARP10, WRNIP1, RGS10, ST14, ITGA2, HYAL2, LMBR1L, LOC100506458, MAPKAPK3, RRP7A, TUBD1, OCIAD2, MCL1, TNIP1, UTP20, GSTCD, YBX3, LTA4H,
EHBP1L1, TNFRSF12A, NUCLEOLIN, RAB25, SH3KBP1, ZMYND19, GCN1, PSMD9, EMC3-AS1, WFDC3, MBIP, PAK6, SNF8, SPOCD1, LOC100288181, EFNA4, SNORA24, GMPPB, CTSC, RXYLT1, RHPN1, CHCHD4, TIMMDC1, CLCF1, SEC24B,
MRPS25, GPD2, EME2, ATRIP, PPRC1, APTX, HPS3, LARP1, FOXM1, GRB10, ZNF142, TMEM79, CDCP1, EXOSC4, LZTS2, CDC26, METAP1, ZC3H12A, AP1S3, ATAD3B, TIGD5, G2E3, RRS1, MAP4K3, CGREF1

Low expression (599):
CA5B, CMC4, LOC646762, TAF1A-AS1, ZNF286B, NATD1, INE2, KCNQ1OT1, LOC341056, ZBED3-AS1, PSAT1, ATP6AP2, CUTA, VTN, CFDP1, RORA, LAGE3, AMZ2P1, CPNE1, MTCP1, ASPRV1, LINC01140, DPY19L2P3, CELA2B, ZNF641,
STMN1, ERGIC3, IRAK1BP1, MYOM1, JAG1, TP53INP2, RTF2, PIGU, ACTMAP, SBF2, PCIF1, HTATSF1, LIX1L, IL16, RAPSN, GSTA4, HSPB6, ATP6AP1, IFT52, TACR2, MIR4750, WASH7P, SLC17A7, SLC12A5, TMEM230,
PCP2, DCAKD, ELMO2, MIR635, DCHS1, RAB8B, PRPF6, LOC100128416, ACSS1, ADCY10, KCTD7, TMEM208, UBE2V2, KIRREL2, MIR4315-1, DGLUCY, LINC00294, PIPOX, MAP4K1, LSM14A, H3C2, APBB3, RWDD2A, CNBD2, DOCK4,
ZNRF2P2, GRIK1, ADM, MAGED2, PCED1A, LINC01144, MIR4800, SESN3, OSER1-DT, SPIDR, KDM4A, LRRC28, LOC100506679, PPM1B, WASHC1, RAP2A, VESTAR, TLR9, CCDC13, C11orf71, LOC100505942, TLN2, NAPA-AS1, ASPSCR1, KLC4,
ADGRG4, MYLK3, CCDC102B, SOCS2, STAG3L4, LOC100506207, SLC17A5, LOC493754, MAPDA, NEURL1, BBS2, CDK19, PHF6, CBFA2T2, ACAA2, TM9SF4, LOC100506870, SLC1A4, FMR1, APH1B, ZNF428, SUGCT, ZNF438, MSL3B, FOXN3,
ALDH4A1, CYP20A1, TBC1D17, RALGAPB, PELI2, RASL11B, PRKDC, OCEL1, SRRM5, RRAGB, OSCAR, PTPN1, ZNF575, NPL, ZNF460, KDM4A-AS1, AQP6, FOXO3B, ARRB2, SAE1, SERGEF, H1-4, CUL4B, LRRC74BNL, DPY19L3,
CCDC171, OSER1, WIPI1, LOC284023, FTL, FSIP1, EDEM2, ETHE1, LOC100507547, RP2, ZNF449, COPA, NKAP, IL12RB2, NID2, PEX11G, C1QL1, MCCC2, FIG4, MAP3K15, H3C10, CRCP, LENG1, C21orf91-OT1, UBL3,
MIR3917, PDK2, TCP11L1, TMEM143, MMGT1, TSPYL2, CHD6, U2AF1L4, INKA2, MN1, SSC5D, LDLRAD4, DAPK2, SNORA50A, LOC730101, ZNF155, HARBI1, ZNF318, ZFR, DYNLRB1, FGGY, KCNE2, TEKT4P2, XRCC1, TBCB,
FUNDC2, TMEM169, G6PC3, LDLRAD1, CAMTA1, TMC3, CCT6B, API5, MARCHF2, HEXIM2, PDHA1, SMC1B, ENO3, TTLL1, SKIDA1, GGNBP2, CPT1A, SPAST, EID2, COPG2, THAP8, AUTS2, RIBC1, INPP5K, LINC01431,
TCEANC, PPP1R3D, RRM2B, SESN1, TRAF6, FABP3, DORIP1, PTPRG-AS1, LRRC75A, LINC00339, UBOX5-AS1, COG6, HSDL2, FOXRED2, TAF9B, ARMH4, ARB2A, IFT46, SLC9A6, SMAP1, PXMP4, PMS2P4, VAMP7, UBE2Q2, LRRC37BP1,
MORF4L2-AS1, CASP9, STK4, THAP7-AS1, CES2, NAPA, OTUD1, TRAPPC9, IFT172, SIK2, TTLL9, ZNF181, REEP1, RHOT1, C20orf144, SOS1-IT1, MGAT3, ATXN7L1, KIAA1614, PIGT, TMEM260, PUS10, PTPN7, RNASEH2A, CATSPER2P1,
RALY, PGBD1, CPT1C, ZNF846, PLD3, ABCA5, CHRM4, PDRG1, CCDC106, H2BC17, JPH3, MCTS2, FMR1-AS1, B3GNT9, TRPV2, ABCD1, STK4-DT, NDRG3, PREPL, GNAS, TUBB4A, MIR4695, FBN1, ID2-AS1, LOC100505991,
PSMD10, C1QL3, SLC35A4, EPC1, SYCP2, AXIN2, ITGA2B, FAM217B, RARS2, MECP2, FAM50A, RABAC1, MOSPD1, SCML2, SCN8A, ZFYVE28, PHF20, PREP, AIFM1, TP53INP1, AAR2, LOC646719, TRAPPC2, TMEM185A, C16orf95,
KLHDC1, RPN2, SNX1, MFAP3L, TMEM8B, H2AC15, MALINC1, PEX16, RBBP9, MAN1C1, EML5, UBOX5, TMLHE, SYCE2, GUSB, MTM1, RENBP, MINDY3, RBMX2, TMUB2, NDUFA6-DT, TTC33, KIN, CRELD1, MFAP2,
SNAP29, ARL2-SNX15, DSN1, RMND5A, RIMKLA, LAMP2, ZXDB, DHRS2, ROBO1, CITED1, SIPA1L2, MOSPD2, RABGEF1, MED29, NOTCH4, RNF214, TRIM9, BET1L, PLEKHA1, PTPRG, ST3GAL3, CREM, SNAP23, BOLA3-DT, MAPRE1,
MTFR1L, TCFL5, PRRC1, TRAF3IP2-AS1, SLC27A5, SKOR1, ZNF404, CEP89, CBX7, GTF2IRD1P1, TSTD3P, CACHD1, DDX11-AS1, ADNP, INCA1, COL9A3, HEXA, COQ8B, SULF2, PRPF18, HS2ST1, B3GAT2, C20orf204, SIRT2, LOC100506639,
SGK2, SYNE2, FAAP24, RBM4B, DMXL1, TSGA13, ZNF503, SLC25A42, COL5A3, SNHG11, LINC00663, NGFR, VPS16, THBS2, USP9X, NHSL1-AS1, SMO, DPM1, BCLAF3, UBE2V1, POMGNT2, SPHAR, ARFGAP3, CYSTM1, PEPD,
RBM44, PDE8B, HNRNPA1L2, MYBPC2, NONO, BBIP1, TPP1, KCTD18, AMZ2, PAX6, PNLDC1, AAMDC, B9D2, CRNKL1, ASF1A, AGBL5, WASHC3, LRRC57, ARCN1, TRMT2B, ERCC6L, MADD, ALKBH2, EEFSEC, LSM14B,
RHCE, DCAF13P3, PHLDB3, CCDC25, LOC441242, H2BC7, FAM3A, HPS5, C17orf75, TBX19, ALG9, PPIP5K1, PPP4R1L, NUCB1, EFCAB7, RTN3, MIA-RAB4B, SSR4, FAM120C, HDAC8, FRY, USP11, DNAJC28, MIR3911, DDHD2,
RNF114, ZBED3, SPIN2A, CFL1P1, SLC3A1, FTO, IGF2BP1, TMEM248, GK, DLL3, TAF1, DHTKD1, EID2B, EMD, STX7, NDUFA7, GDI1, PIN4, KANK3, PGD, HDAC6, ACOT8, WDPCP, PEDS1-UBE2V1, SWT1,
GNAL, NAPB, SHLD1, WDTC1, ZMYND12, EIF2S2, AGTPBP1, AMN, LOC285074, ZNF658, SVBP, TTC28-AS1, PPOX, SYP, RAB4B, ATM, NTPCR, PPT2, ZNF487, KLHL15, TNFSF4, HSD11B1L, WHR1, NORAD, FAM161B,
GRN, GGH, SLC25A14, EOLA2-DT, UXT, SIDT2, C5orf22, FYN, DPYSL2, HBS1L, PRKCSH, C11orf16, PAN2, LOC100507395, BAMBI, VIPAS39, DYNLT3, CSTF1, DRC1, MMP19, TPI1P2, QPCTL, ZXDA, MED12, STXBP1,
RARB, TDRD3, FLACC1, LOC283693, FGD5, LOC100132356, PRDM11, AGMAT, PIERCE2, FAM43A, TBC1D32, SPG11, TIMM10B, SOCS5, GLB1L, POU2F2, STARD9, TRPM7, LOC100129216, HSF2, SNORA59A, ZBTB3, ABI1, PANK2, IFT25,
DTNBP1, ARV1, LOC100506286, MAOA, TBC1D7, SPIN2B, CLUL1, MEI1, NKAIN1, NFS1, TAGLN, ZSCAN12, JPH4, UBL7, TKTL1, ZNF599, TMEM139, FOXP3, NPAS1, MAP2K5, KIDINS220, AK9, WASHC2C, NCOA6

Set: LCLC-97TM1
disease: carcinoma, large cell (Cell Line Ontology, CLO_0007283)
